Organism: Mus musculus
Source: Alliance of Genome Resources disease annotations
Evidence codes: IEA electronic annotation

Associated genes (6):
- Kcnj10 (potassium inwardly-rectifying channel, subfamily J, member 10): marker via orthology, IEA based on Kcnj10 (Rno)
- Gabra1 (gamma-aminobutyric acid type A receptor subunit alpha 1): implicated via orthology, IEA based on gabra1 (Dre)
- Nefh (neurofilament, heavy polypeptide): marker via orthology, IEA based on NEFH (Hsa)
- Lig1 (ligase I, DNA, ATP-dependent): implicated via orthology, IEA based on Lig1 (Rno)
- Lgi1 (leucine-rich repeat LGI family, member 1): implicated via orthology, IEA based on Lgi1 (Rno)
- Kcna1 (potassium voltage-gated channel, shaker-related subfamily, member 1): implicated via orthology, IEA based on Kcna1 (Rno)

Disease: epilepsy with generalized tonic-clonic seizures
An adolescence-adult electroclinical syndrome starting in adolescence exhibiting generalized tonic-clonic seizures as the only seizure type.
Identifier: DOID:7725
Synonyms: cryptogenic tonic-clonic epilepsies; Cryptogenic Tonic Clonic Epilepsy; Epilepsy, Tonic-Clonic; Familial Tonic-Clonic Epilepsies; Familial Tonic Clonic Epilepsy; GENERALIZED TONIC-CLONIC SEIZURES
Parent terms: is a adolescence-adult electroclinical syndrome; is a generalized epilepsy
